microRNA set: SCAMP1
Species: Homo sapiens
Database: miEAA, NPInter mature

microRNAs (129):
hsa-miR-106a-3p, hsa-miR-106b-3p, hsa-miR-1179, hsa-miR-1225-3p, hsa-miR-1226-3p, hsa-miR-1228-3p, hsa-miR-1257, hsa-miR-1287-5p, hsa-miR-130a-3p, hsa-miR-132-3p, hsa-miR-1323, hsa-miR-135a-5p, hsa-miR-135b-3p, hsa-miR-135b-5p, hsa-miR-137-3p, hsa-miR-138-2-3p, hsa-miR-142-3p, hsa-miR-143-3p, hsa-miR-144-3p, hsa-miR-146a-3p, hsa-miR-146b-5p, hsa-miR-152-3p, hsa-miR-154-3p, hsa-miR-155-3p, hsa-miR-17-3p,
hsa-miR-181a-2-3p, hsa-miR-182-3p, hsa-miR-185-3p, hsa-miR-186-3p, hsa-miR-18b-5p, hsa-miR-196b-3p, hsa-miR-19b-1-5p, hsa-miR-200b-5p, hsa-miR-200c-3p, hsa-miR-2053, hsa-miR-2054, hsa-miR-208a-3p, hsa-miR-208b-3p, hsa-miR-20a-3p, hsa-miR-20b-3p, hsa-miR-21-3p, hsa-miR-2115-3p, hsa-miR-212-5p, hsa-miR-217-5p, hsa-miR-218-1-3p, hsa-miR-219a-5p, hsa-miR-29b-2-5p, hsa-miR-300, hsa-miR-302b-3p, hsa-miR-30a-3p,
hsa-miR-30b-3p, hsa-miR-30c-1-3p, hsa-miR-30d-3p, hsa-miR-30e-3p, hsa-miR-3120-3p, hsa-miR-3126-3p, hsa-miR-3147, hsa-miR-3163, hsa-miR-320b, hsa-miR-320c, hsa-miR-320d, hsa-miR-320e, hsa-miR-323a-3p, hsa-miR-340-5p, hsa-miR-34b-3p, hsa-miR-34c-5p, hsa-miR-3529-5p, hsa-miR-365a-3p, hsa-miR-365b-3p, hsa-miR-3666, hsa-miR-367-3p, hsa-miR-372-3p, hsa-miR-373-3p, hsa-miR-374c-5p, hsa-miR-376c-3p,
hsa-miR-378a-5p, hsa-miR-378c, hsa-miR-378h, hsa-miR-379-3p, hsa-miR-381-3p, hsa-miR-382-5p, hsa-miR-409-5p, hsa-miR-410-3p, hsa-miR-422a, hsa-miR-425-3p, hsa-miR-429, hsa-miR-4303, hsa-miR-4306, hsa-miR-4310, hsa-miR-4326, hsa-miR-433-3p, hsa-miR-4429, hsa-miR-449a, hsa-miR-449b-3p, hsa-miR-4644, hsa-miR-4770, hsa-miR-4782-5p, hsa-miR-487a-3p, hsa-miR-488-3p, hsa-miR-493-5p,
hsa-miR-494-3p, hsa-miR-495-3p, hsa-miR-499a-3p, hsa-miR-502-3p, hsa-miR-512-3p, hsa-miR-517-5p, hsa-miR-519d-3p, hsa-miR-520b-3p, hsa-miR-520c-3p, hsa-miR-520d-5p, hsa-miR-520e-3p, hsa-miR-526b-3p, hsa-miR-545-3p, hsa-miR-548o-3p, hsa-miR-558, hsa-miR-5590-3p, hsa-miR-5688, hsa-miR-582-3p, hsa-miR-600, hsa-miR-6088, hsa-miR-655-3p, hsa-miR-7153-5p, hsa-miR-876-5p, hsa-miR-885-3p, hsa-miR-888-3p,
hsa-miR-9-3p, hsa-miR-921, hsa-miR-93-3p, hsa-miR-943
